Organism: Homo sapiens
Source: Alliance of Genome Resources disease annotations
Evidence codes: IAGP association of genotype and phenotype; IEA electronic annotation

Associated genes (5):
- G6PD (glucose-6-phosphate dehydrogenase): implicated, IAGP PMID:24923766; IAGP PMID:1999409 | implicated via orthology, IEA based on ZWF1 (Sce)
- HK1 (hexokinase 1): implicated, IAGP PMID:7655856
- GPI (glucose-6-phosphate isomerase): implicated via orthology, IEA based on Gpi1 (Mmu) | implicated, IAGP PMID:9446754; IAGP PMID:17041899
- AK1 (adenylate kinase 1): implicated, IAGP PMID:17662886
- PKLR (pyruvate kinase L/R): implicated, IAGP PMID:1536957; IAGP PMID:7949104; IAGP PMID:11054094; 1 more

Further genes annotated to more specific terms (9):
- GATA1 (GATA binding protein 1)
- HBA1 (hemoglobin subunit alpha 1)
- GSR (glutathione-disulfide reductase)
- GSS (glutathione synthetase)
- NT5C3A (5'-nucleotidase, cytosolic IIIA)
- HBA2 (hemoglobin subunit alpha 2)
- GCLC (glutamate-cysteine ligase catalytic subunit)
- HBB (hemoglobin subunit beta)
- TPI1 (triosephosphate isomerase 1)

Disease: congenital nonspherocytic hemolytic anemia
Any one of a group of congenital hemolytic anemias in which there is no abnormal hemoglobin or spherocytosis and in which there is a defect of glycolysis in the erythrocyte. Common causes include deficiencies in GLUCOSE-6-PHOSPHATE ISOMERASE; PYRUVATE KINASE; and GLUCOSE-6-PHOSPHATE DEHYDROGENASE.
Identifier: DOID:2861
Synonyms: chronic nonspherocytic hemolytic anemia; CNSHA; congenital nonspherocytic hemolytic anaemia; hereditary nonspherocytic hemolytic anaemia; hereditary nonspherocytic hemolytic anemia; HNSHA
Parent terms: is a congenital hemolytic anemia
Child terms with annotated genes: triosephosphate isomerase deficiency (1); congenital nonspherocytic hemolytic anemia 1 (1); congenital nonspherocytic hemolytic anemia 3 (1); congenital nonspherocytic hemolytic anemia 4 (1); congenital nonspherocytic hemolytic anemia 5 (1); congenital nonspherocytic hemolytic anemia 8 (1); congenital nonspherocytic hemolytic anemia 9 (1); congenital nonspherocytic hemolytic anemia 10 (1); congenital nonspherocytic hemolytic anemia 2 (1); Heinz body anemia (4); congenital nonspherocytic hemolytic anemia 7 (1); congenital nonspherocytic hemolytic anemia 6 (1); favism (1)
